# regulation of lamellipodium assembly

Organism: Bos taurus
Source: Gene Ontology annotations
Aspect: biological process
Evidence codes: IBA biological aspect of ancestor; IEA electronic annotation; ISS sequence or structural similarity

Any process that modulates the rate, frequency or extent of the formation of a lamellipodium, a thin sheetlike extension of the surface of a migrating cell.

Genes annotated directly (5):
- WAS (WASP actin nucleation promoting factor): involved in, IEA
- FER (FER tyrosine kinase): involved in, IEA
- DMTN (dematin actin binding protein): involved in, ISS; IEA
- TWF1 (twinfilin actin binding protein 1): involved in, IBA
- RAC1 (Rac family small GTPase 1): involved in, IEA

Further genes annotated to more specific terms (14):
- WNT1 (Wnt family member 1)
- RAC2 (Rac family small GTPase 2)
- MSTN (myostatin)
- TWF2 (twinfilin actin binding protein 2)
- PLCE1 (phospholipase C epsilon 1)
- ACTR3 (actin related protein 3)
- HRG (histidine rich glycoprotein)
- ARPC2 (actin related protein 2/3 complex subunit 2)
- ACTR2 (actin related protein 2)
- NCKAP1 (NCK associated protein 1)
- PIK3CA (phosphatidylinositol-4,5-bisphosphate 3-kinase catalytic subunit alpha)
- AVIL (advillin)
- CYFIP1 (cytoplasmic FMR1 interacting protein 1)
- WASF2 (WASP family member 2)

Identifier: GO:0010591
Parent terms: is a regulation of plasma membrane bounded cell projection assembly; is a regulation of lamellipodium organization
Regulates: regulates lamellipodium assembly
Child terms with annotated genes: positive regulation of lamellipodium assembly (13); negative regulation of lamellipodium assembly (1)
